Organism: Homo sapiens
Source: Harmonizome dataset Reactome Pathways 2024
Set type: pathway
Association: protein-pathway associations from curated pathways
Measurement: association by literature curation

Genes (118):
- AHCY (adenosylhomocysteinase)
- AIMP1 (aminoacyl tRNA synthetase complex interacting multifunctional protein 1)
- AIMP2 (aminoacyl tRNA synthetase complex interacting multifunctional protein 2)
- CBS (cystathionine beta-synthase)
- CTH (cystathionine gamma-lyase)
- DARS1 (aspartyl-tRNA synthetase 1)
- EEF1E1 (eukaryotic translation elongation factor 1 epsilon 1)
- EEFSEC (eukaryotic elongation factor, selenocysteine-tRNA specific)
- EPRS1 (glutamyl-prolyl-tRNA synthetase 1)
- FAU (FAU ubiquitin like and ribosomal protein S30 fusion)
- GNMT (glycine N-methyltransferase)
- GSR (glutathione-disulfide reductase)
- HNMT (histamine N-methyltransferase)
- IARS1 (isoleucyl-tRNA synthetase 1)
- INMT (indolethylamine N-methyltransferase)
- KARS1 (lysyl-tRNA synthetase 1)
- LARS1 (leucyl-tRNA synthetase 1)
- MARS1 (methionyl-tRNA synthetase 1)
- MAT1A (methionine adenosyltransferase 1A)
- NNMT (nicotinamide N-methyltransferase)
- PAPSS1 (3'-phosphoadenosine 5'-phosphosulfate synthase 1)
- PAPSS2 (3'-phosphoadenosine 5'-phosphosulfate synthase 2)
- PSTK (phosphoseryl-tRNA kinase)
- QARS1 (glutaminyl-tRNA synthetase 1)
- RARS1 (arginyl-tRNA synthetase 1)
- RPL10 (ribosomal protein L10)
- RPL10A (ribosomal protein L10a)
- RPL10L (ribosomal protein L10 like)
- RPL11 (ribosomal protein L11)
- RPL12 (ribosomal protein L12)
- RPL13 (ribosomal protein L13)
- RPL13A (ribosomal protein L13a)
- RPL14 (ribosomal protein L14)
- RPL15 (ribosomal protein L15)
- RPL17 (ribosomal protein L17)
- RPL18 (ribosomal protein L18)
- RPL18A (ribosomal protein L18a)
- RPL19 (ribosomal protein L19)
- RPL21 (ribosomal protein L21)
- RPL22 (ribosomal protein L22)
- RPL22L1 (ribosomal protein L22 like 1)
- RPL23 (ribosomal protein L23)
- RPL23A (ribosomal protein L23a)
- RPL24 (ribosomal protein L24)
- RPL26 (ribosomal protein L26)
- RPL26L1 (ribosomal protein L26 like 1)
- RPL27 (ribosomal protein L27)
- RPL27A (ribosomal protein L27a)
- RPL28 (ribosomal protein L28)
- RPL29 (ribosomal protein L29)
- RPL3 (ribosomal protein L3)
- RPL30 (ribosomal protein L30)
- RPL31 (ribosomal protein L31)
- RPL32 (ribosomal protein L32)
- RPL34 (ribosomal protein L34)
- RPL35 (ribosomal protein L35)
- RPL35A (ribosomal protein L35a)
- RPL36 (ribosomal protein L36)
- RPL36A (ribosomal protein L36a)
- RPL36AL (ribosomal protein L36a like)
- RPL37 (ribosomal protein L37)
- RPL37A (ribosomal protein L37a)
- RPL38 (ribosomal protein L38)
- RPL39 (ribosomal protein L39)
- RPL39L (ribosomal protein L39 like)
- RPL3L (ribosomal protein L3 like)
- RPL4 (ribosomal protein L4)
- RPL41 (ribosomal protein L41)
- RPL5 (ribosomal protein L5)
- RPL6 (ribosomal protein L6)
- RPL7 (ribosomal protein L7)
- RPL7A (ribosomal protein L7a)
- RPL8 (ribosomal protein L8)
- RPL9 (ribosomal protein L9)
- RPLP0 (ribosomal protein lateral stalk subunit P0)
- RPLP1 (ribosomal protein lateral stalk subunit P1)
- RPLP2 (ribosomal protein lateral stalk subunit P2)
- RPS10 (ribosomal protein S10)
- RPS11 (ribosomal protein S11)
- RPS12 (ribosomal protein S12)
- RPS13 (ribosomal protein S13)
- RPS14 (ribosomal protein S14)
- RPS15 (ribosomal protein S15)
- RPS15A (ribosomal protein S15a)
- RPS16 (ribosomal protein S16)
- RPS17 (ribosomal protein S17)
- RPS18 (ribosomal protein S18)
- RPS19 (ribosomal protein S19)
- RPS2 (ribosomal protein S2)
- RPS20 (ribosomal protein S20)
- RPS21 (ribosomal protein S21)
- RPS23 (ribosomal protein S23)
- RPS24 (ribosomal protein S24)
- RPS25 (ribosomal protein S25)
- RPS26 (ribosomal protein S26)
- RPS27 (ribosomal protein S27)
- RPS27A (ribosomal protein S27a)
- RPS27L (ribosomal protein S27 like)
- RPS28 (ribosomal protein S28)
- RPS29 (ribosomal protein S29)
- RPS3 (ribosomal protein S3)
- RPS3A (ribosomal protein S3A)
- RPS4X (ribosomal protein S4 X-linked)
- RPS4Y1 (ribosomal protein S4 Y-linked 1)
- RPS4Y2 (ribosomal protein S4 Y-linked 2)
- RPS5 (ribosomal protein S5)
- RPS6 (ribosomal protein S6)
- RPS7 (ribosomal protein S7)
- RPS8 (ribosomal protein S8)
- RPS9 (ribosomal protein S9)
- RPSA (ribosomal protein SA)
- SARS1 (seryl-tRNA synthetase 1)
- SCLY (selenocysteine lyase)
- SECISBP2 (SECIS binding protein 2)
- SEPHS2 (selenophosphate synthetase 2)
- SEPSECS (Sep (O-phosphoserine) tRNA:Sec (selenocysteine) tRNA synthase)
- TXNRD1 (thioredoxin reductase 1)
- UBA52 (ubiquitin A-52 residue ribosomal protein fusion product 1)

Gene set: Selenoamino acid metabolism
Link: https://reactome.org/PathwayBrowser/#/R-HSA-2408522
